Organism: Mus musculus
Source: DIANA-TarBase v9

Targets supported by HITS-CLIP (745):
Abca1, Abcb8, Abcc1, Abcc9, Abce1, Abhd17c, Abhd2, Abi1, Abl2, Abr, Abracl, Acadm, Actl6a, Actn4, Adam17, Adar, Add1, Adgrl2, Adissp, Adnp, Aebp2, Afg2a, Aftph, Agfg1, Agtpbp1,
Ahnak, Akap13, Akr1a1, Alpk3, Ankhd1, Ankrd17, Ankrd50, Ankrd52, Anxa1, Ap2a1, Ap2a2, Ap3s1, Aqr, Arf5, Arfgap2, Arhgap35, Arhgap6, Arhgef10l, Arhgef17, Arhgef7, Arid1a, Arid1b, Arid4a, Arid4b, Arpc1b,
Arrb2, Asb10, Asb15, Asb8, Ascc2, Ascc3, Ash1l, Ate1, Atf6, Atf6b, Atf7, Atf7ip, Atg7, Atn1, Atp11a, Atp2a3, Atp2b1, Atp6v1a, Atp6v1b2, Atr, Aurka, B4galt6, Bag3, Bahd1, Basp1,
Bcl2l2, Bcorl1, Bltp2, Bmp2k, Bmpr1a, Bmpr2, Cacnb2, Cand1, Canx, Caprin1, Cars2, Casz1, Cav1, Cbfb, Cbl, Ccdc28a, Ccdc6, Ccnt2, Ccny, Cct6a, Cct8, Cd180, Cd44, Cd53, Cd9,
Cdc16, Cdc23, Cdh2, Cdk13, Cdk6, Cdkn2aip, Cebpz, Cenpb, Cep170, Chd7, Chd8, Chka, Chmp3, Chst12, Cic, Cish, Cited2, Ckap5, Clasp2, Clcn5, Clic1, Cnot1, Cnot4, Cobll1, Col1a2,
Copg1, Copg2, Coro1c, Cpd, Cpeb2, Cpne3, Crebbp, Crybg1, Crybg3, Csf2rb, Ctsl, Cttnbp2nl, Cul9, Cux1, Cyc1, Cyfip1, Dab2, Dag1, Dazap2, Dcaf10, Dck, Dctn3, Ddx6, Dennd4b, Dennd4c,
Dennd5a, Dhrs4, Dhx30, Dhx32, Diaph1, Dipk2a, Dis3l, Dmtf1, Dmxl1, Dnaaf5, Dnttip2, Dock10, Dock8, Dpep2, Dsp, Dst, Dstyk, Dtx3l, Dus2, Dusp3, Dync1h1, Dync2h1, Dyrk1a, E2f3, Eaf1,
Ecpas, Edc3, Eed, Egln3, Egr1, Ehd4, Ehmt1, Eif2s2, Eif3b, Eif3i, Eif4b, Eif4ebp2, Elk4, Ell2, Emc1, Emp1, Emp3, Emsy, Enc1, Ep300, Ep400, Epg5, Ephb4, Ephx2, Eprs1,
Eps15, Ercc4, Eri3, Erlin1, Esyt1, Etfrf1, Etnk1, Fam168b, Farsb, Fbrs, Fbxo31, Fem1c, Fggy, Flii, Fmnl1, Fn1, Fndc3b, Fnip2, Foxn3, Foxo3, Foxp1, Foxred2, Fsd1l, Fuca2, Fxr1,
Fyb1, G3bp1, Gab1, Gak, Gart, Gas2l3, Gata6, Gga3, Git1, Gm4787, Gm49378, Gmip, Gmnn, Gmppa, Gnaq, Gne, Gnpat, Golga3, Golph3, Gpaa1, Gpalpp1, Grhpr, Gsn, H1f0, H3c14,
H3c6, Hapstr1, Hcfc1, Hdlbp, Heatr6, Hectd1, Helz, Herc2, Hint2, Hipk1, Hivep2, Hmga2, Hnrnpk, Hnrnpu, Hook3, Hsd17b11, Hspa1a, Hspa5, Hspe1, Hspg2, Htra1, Huwe1, Hycc2, Iars1, Id2,
Idh3b, Ifnar1, Igf1, Il21r, Il6st, Ilf2, Ilk, Impdh1, Incenp, Ing3, Ino80d, Ino80e, Inpp5f, Insr, Ints4, Iqgap1, Ireb2, Irgm2, Isca2, Itgb1, Itpkb, Jmjd1c, Jmy, Kansl1, Kansl3,
Kat5, Kbtbd2, Kdm1b, Kdm3b, Kdm6a, Kif24, Klf13, Klf7, Klhdc10, Klhl24, Kmt2a, Kmt2c, Kmt2d, Kpna1, Kpnb1, Larp1, Larp4b, Lars2, Lat2, Lbr, Lcp1, Lgalsl, Limk2, Lipe, Lmcd1,
Lmo7, Lnpep, Lonp2, Lonrf3, Lpin2, Lrp1, Lrp12, Lrp6, Lrpprc, Lrrc14, Lrrc58, Lrrfip1, Ltap1, Ltn1, Macf1, Manbal, Manf, Map2k1, Mapk1ip1, Mapkap1, Marchf8, Marcks, Marveld1, Mat2b, Mbd2,
Mbnl1, Mdn1, Mecr, Med1, Med13, Med13l, Med20, Mef2a, Mef2d, Metap1, Metap2, Metrnl, Mex3c, Mgat5, Mia2, Mier3, Mios, Mis12, Mki67, Mllt10, Mlxip, Mmp12, Mob1a, Mob4, Mpeg1,
Mrpl14, Mrpl15, Mrps31, Mrtfb, Msl2, mt-Nd5, Mtor, Mtpap, Mtr, Mtrex, Mxd4, Mxi1, Myd88, Myh7, Myh9, Myo10, Myo1f, Myom2, N4bp2, Naa25, Naa50, Nacc1, Nadk2, Nae1, Nav1,
Nav2, Nbea, Nbeal1, Ncoa2, Ncoa3, Ndufa11, Ndufaf4, Ndufs1, Necap1, Nedd4, Nfatc2ip, Nfatc3, Nfe2l1, Nfe2l2, Nfic, Niban1, Nisch, Nktr, Nlrp3, Nmt2, Notch1, Notch2, Npat, Nras, Nsd1,
Nsd3, Nsun4, Nucks1, Nufip2, Nup160, Nup205, Nup42, Nup62, Nvl, Ogdh, Ogt, Otud4, Pa2g4, Pank3, Papola, Parp14, Pbrm1, Pcbp1, Pcbp2, Pcdh7, Pcf11, Pcnx1, Pdap1, Pde3a, Pde4dip,
Pdia4, Pdlim5, Pdpn, Pds5a, Pdzd8, Per1, Pgd, Phrf1, Phtf2, Pi4ka, Picalm, Pik3cg, Pip4k2a, Pithd1, Pitpnm1, Pitrm1, Pkn2, Pla2g4e, Plbd2, Pld3, Plec, Plek, Plekhm3, Plk2, Plpp3,
Pls3, Pmp22, Pnisr, Pole, Polr2a, Polr3e, Ppp1r10, Ppp1r12c, Ppp1r13b, Ppp2r3a, Ppp4r3b, Ppp6c, Prdm4, Prkab2, Prkcb, Prrc2c, Psap, Psmb2, Psmd14, Pten, Ptpn3, Ptpn4, Ptprc, Puf60, Pura,
Pwwp2a, Pygb, Qrich1, R3hdm2, Rab11a, Rab14, Rab31, Rab3ip, Rab7, Rad21, Ralgapa2, Ralgps1, Ranbp2, Rapgef2, Rars2, Rassf2, Rassf8, Rbbp4, Rbm12, Rbm12b1, Rbm12b2, Rbm14, Rbm26, Rbm34, Rbm39,
Rbpms, Reep4, Rere, Rgs2, Rgs5, Rhob, Rhot1, Rictor, Rmnd5a, Rnf11, Rnf111, Rnf169, Rnf213, Rnf220, Rpl8, Rps5, Rps6ka3, Rrm1, Rrp12, Rusc2, S1pr2, Sash1, Sass6, Sav1, Sbf2,
Scaf11, Scaf4, Scamp3, Sdcbp, Sec23ip, Sec24b, Selenot, Sema4d, Senp2, Septin8, Serpinb6a, Sestd1, Setd1b, Setd5, Setx, Sf3b2, Sfxn3, Sgms1, Sh2b3, Sh3pxd2a, Sipa1l3, Sirpa, Slain2, Slc16a10, Slc19a2,
Slc25a24, Slc25a25, Slc25a3, Slc25a51, Slc27a1, Slc27a4, Slc30a7, Slc31a2, Slc35a2, Slc37a2, Slc61a1, Slf2, Smcr8, Smg7, Smim13, Smim46, Smtn, Smurf2, Sntb2, Snupn, Snx12, Snx13, Snx30, Son, Sorbs2,
Sp1, Sparc, Specc1l, Spi1, Spred1, Sptan1, Sptb, Srrm2, Srsf6, Ss18, Ssh1, Stard9, Stat1, Stk17b, Stk35, Stk39, Stx16, Stx3, Stxbp5, Supt16, Supt6, Syde2, Syngr1, Synj1, Synpo2l,
Tada3, Tagln2, Tanc1, Tango2, Taok2, Tatdn2, Tbc1d1, Tbl1xr1, Tdrd7, Tead1, Tent4b, Tet2, Tex10, Tex2, Tex264, Tgfb1i1, Tgfbr2, Thoc6, Tiparp, Tln1, Tm9sf1, Tmem164, Tmem245, Tmem63b, Tmem65,
Tmem86a, Tnpo1, Tnrc6a, Tor3a, Tpp1, Trap1, Trappc10, Trappc13, Trappc14, Trim44, Trim8, Trio, Trmt5, Trp53inp1, Trpm7, Tshz3, Ttn, Ttyh3, Tubgcp2, Txndc11, U2surp, Ubap2l, Ubb, Ube2k, Ubn1,
Ubr3, Ubr4, Uckl1, Ufl1, Ugt1a5, Unc93b1, Ung, Unk, Uqcc1, Usp14, Usp15, Usp31, Usp9x, Utp20, Utrn, Vav3, Vcl, Vegfa, Virma, Vmac, Vps13d, Vps35, Vps54, Vwa8, Wapl,
Washc5, Wdfy2, Wdfy3, Wdr26, Wdr33, Wdr6, Wnk1, Wsb1, Wwp1, Xiap, Xirp1, Xpo1, Yipf4, Ypel5, Ythdf2, Ythdf3, Yy1, Zbtb10, Zbtb20, Zbtb43, Zc3h7a, Zc3hav1l, Zc3hc1, Zcchc14, Zdhhc14,
Zdhhc3, Zeb2, Zfp106, Zfp143, Zfp276, Zfp292, Zfp462, Zfp629, Zfp644, Zfp654, Zfp729a, Zfp771, Zkscan3, Zmiz1, Zmiz2, Zmym4, Znfx1, Zswim8, Zzef1, Zzz3

microRNA: mmu-miR-30c-1-3p
